Organism: Mus musculus
Source: miEAA, NPInter mature

microRNAs (4):
- mmu-miR-146a-5p
- mmu-miR-146b-5p
- mmu-miR-376c-3p
- mmu-miR-877-5p

microRNA set: NONMMUG004914
